Organism: Homo sapiens
Source: Probes & Drugs

Targets (10):
- AAK1 (AP2 associated kinase 1): inhibitor; biochemical pActivity 7.1
- BMP2K (BMP2 inducible kinase): inhibitor; biochemical pActivity 7.42; cellular pActivity 5.99
- CSF1R (colony stimulating factor 1 receptor): biochemical pActivity 6.72
- CSNK2A2 (casein kinase 2 alpha 2): biochemical pActivity 5.64
- NTRK1 (neurotrophic receptor tyrosine kinase 1): biochemical pActivity 6.8
- NUAK1 (NUAK family kinase 1): biochemical pActivity 6.77; cellular pActivity 5.15
- STK16 (serine/threonine kinase 16): inhibitor; biochemical pActivity 7.06
- TBK1 (TANK binding kinase 1): inhibitor; biochemical pActivity 7.18
- TYK2 (tyrosine kinase 2): inhibitor; biochemical pActivity 7.17
- ULK3 (unc-51 like kinase 3): biochemical pActivity 5.86

Compound: compound 6 [PMID: 34333981]
